microRNA set: D3Bwg0562e
Species: Mus musculus
Database: miEAA, miRTarBase mature

microRNAs (3):
- mmu-miR-30e-5p
- mmu-miR-758-3p
- mmu-miR-9-5p
